# Bronchitis

Organism: Homo sapiens
Source: Enrichr library DisGeNET
Set type: genes associated with a disease
Resource: https://www.disgenet.org

Genes (23):
- GYPE (glycophorin E (MNS blood group))
- CXCL8 (C-X-C motif chemokine ligand 8)
- CFTR (CF transmembrane conductance regulator)
- CSF2 (colony stimulating factor 2)
- EGFR (epidermal growth factor receptor)
- FLNA (filamin A)
- SARS1 (seryl-tRNA synthetase 1)
- IRF4 (interferon regulatory factor 4)
- GYPA (glycophorin A (MNS blood group))
- XPC (XPC complex subunit, DNA damage recognition and repair factor)
- RAG1 (recombination activating 1)
- IL5 (interleukin 5)
- COPD (Pulmonary disease, chronic obstructive, severe early-onset)
- VEGFA (vascular endothelial growth factor A)
- AREG (amphiregulin)
- GYPB (glycophorin B (MNS blood group))
- FOXJ1 (forkhead box J1)
- HDAC2 (histone deacetylase 2)
- TGFB1 (transforming growth factor beta 1)
- EPHX1 (epoxide hydrolase 1)
- IL4 (interleukin 4)
- MUC5AC (mucin 5AC, oligomeric mucus/gel-forming)
- IL1RN (interleukin 1 receptor antagonist)
